Organism: Mus musculus
Source: miEAA, GO Annotations indirect mature

microRNAs (79):
mmu-let-7b-5p mmu-miR-106a-5p mmu-miR-106b-5p mmu-miR-1195 mmu-miR-1199-5p mmu-miR-122-5p mmu-miR-124-3p mmu-miR-125a-5p mmu-miR-125b-5p mmu-miR-1264-3p mmu-miR-133a-5p mmu-miR-136-5p mmu-miR-139-5p mmu-miR-140-3p mmu-miR-146a-3p mmu-miR-146a-5p mmu-miR-146b-5p mmu-miR-149-5p mmu-miR-15a-5p mmu-miR-17-5p mmu-miR-181a-5p mmu-miR-185-5p mmu-miR-18a-5p mmu-miR-18b-5p mmu-miR-195a-5p
mmu-miR-1969 mmu-miR-1983 mmu-miR-1a-3p mmu-miR-204-5p mmu-miR-20a-5p mmu-miR-219a-5p mmu-miR-21a-5p mmu-miR-23b-3p mmu-miR-24-3p mmu-miR-26a-5p mmu-miR-27a-3p mmu-miR-27b-3p mmu-miR-298-5p mmu-miR-3069-3p mmu-miR-3089-5p mmu-miR-3095-3p mmu-miR-30e-5p mmu-miR-324-3p mmu-miR-329-3p mmu-miR-335-3p mmu-miR-340-5p mmu-miR-344d-3p mmu-miR-344e-3p mmu-miR-3473a mmu-miR-34a-3p
mmu-miR-34a-5p mmu-miR-34c-5p mmu-miR-362-3p mmu-miR-362-5p mmu-miR-370-3p mmu-miR-378a-3p mmu-miR-380-3p mmu-miR-410-3p mmu-miR-412-3p mmu-miR-466f-3p mmu-miR-466i-3p mmu-miR-466q mmu-miR-467f mmu-miR-471-5p mmu-miR-497b mmu-miR-5101 mmu-miR-5135 mmu-miR-615-5p mmu-miR-653-5p mmu-miR-669c-3p mmu-miR-673-5p mmu-miR-684 mmu-miR-703 mmu-miR-709 mmu-miR-712-5p
mmu-miR-7b-5p mmu-miR-882 mmu-miR-9-5p mmu-miR-93-5p

microRNA set: positive regulation of BMP signaling pathway (GO:0030513)
